Organism: Homo sapiens
Source: miEAA, miRTarBase mature

microRNAs (14):
hsa-miR-106b-5p hsa-miR-17-5p hsa-miR-20a-5p hsa-miR-20b-5p hsa-miR-30b-5p hsa-miR-30e-3p hsa-miR-3686 hsa-miR-3924 hsa-miR-421 hsa-miR-4742-3p hsa-miR-4778-5p hsa-miR-519d-3p hsa-miR-92a-3p hsa-miR-93-5p

microRNA set: RBBP7
